Organism: Mus musculus
Source: Rat Genome Database disease ontology annotations
Evidence codes: EXP inferred from experiment; IDA direct assay; IEP expression pattern; IMP mutant phenotype; ISO sequence orthology

Genes annotated directly (176):
- Ace: treatment, IEP PMID:29990483
- Ace2: IEP PMID:25391767; ISO from CTD PMID:27302421 | severity, IMP PMID:16001071 | treatment, IEP PMID:29990483; ISO PMID:16001071
- Ackr1: IEP PMID:38937456 | disease progression, ISO PMID:22207676
- Acvr1: ISO from CTD PMID:21297076
- Adar: treatment, ISO PMID:18520702
- Adipoq: IMP PMID:22156343 | treatment, IDA PMID:23522481
- Adra2a: ISO PMID:21542970
- Aff4: treatment, ISO PMID:31466050
- Ager: ISO PMID:23576805
- Akap12: ISO PMID:23912647
- Akt1: severity, IMP PMID:23904165
- Alb: ISO PMID:22592748
- Alox15: IMP PMID:19752233
- Apoa1: ISO from CTD PMID:20972769
- Aqp5: ISO PMID:24806323
- Ascl1: ISO from CTD PMID:20554700
- Bax: ISO PMID:20663300
- Bcl2: ISO PMID:20663300 | treatment, ISO PMID:22360954; ISO PMID:22455798
- C3: treatment, ISO PMID:22763771
- Casp12: treatment, ISO PMID:30465396
- Casp3: ISO from CTD PMID:32062619 | treatment, ISO PMID:29755641
- Casp8: treatment, ISO PMID:29755641
- Cat: ISO from CTD PMID:15612528
- Cav1: treatment, ISO PMID:24919947
- Ccl2: ISO PMID:21767135
- Ccl4 (C-C motif chemokine ligand 4): IEP PMID:21906407; ISO PMID:10679105; ISO PMID:21767135
- Ccr1: IMP PMID:17312463
- Cd36: IMP PMID:18483551
- Crlf2: ameliorates, IMP PMID:26617780
- Cxcl1: IEP PMID:10069420
- Cxcl15: disease progression, ISO PMID:28506137
- Cxcl2: IEP PMID:10069420; IEP PMID:15557650; ISO PMID:19106808; 1 more
- Cxcl5: IEP PMID:15557650; ISO PMID:7814607
- Cxcr2 (C-X-C motif chemokine receptor 2): treatment, IMP PMID:17014919
- Cyp1a1: IEP PMID:18367723; ISO PMID:16882535
- Cyp2b10: ISO PMID:16882535
- Cysltr1: treatment, IMP PMID:27703200
- Ddit3: treatment, ISO PMID:30465396
- Edn1: ISO from CTD PMID:16625121
- Egfr: IMP PMID:20935109
- Elane (elastase, neutrophil expressed): ISO PMID:18283562 | treatment, ISO PMID:15257085; ISO PMID:17203197
- Ephx1: ISO from CTD PMID:26840748
- Ephx2: ISO PMID:22051199
- Ern1: treatment, ISO PMID:30465396
- F2: ISO PMID:22804886
- F3: ISO PMID:21964405
- Fadd: treatment, ISO PMID:24122010
- Fas: ISO from CTD PMID:11778176
- Fasl: ISO from CTD PMID:11778176
- Fcgr1: ISO PMID:19106808
- Fcgr2b: treatment, ISO PMID:19106808
- Fcgr3: ISO PMID:19106808
- Fga: ISO PMID:22804886
- Flt1: ISO PMID:21528367
- Foxa1: ISO PMID:19649697
- Gja1: treatment, ISO PMID:23576849
- Got1: ISO PMID:25581610
- Gpnmb: ISO from CTD PMID:38166464
- Gsr: ISO PMID:7896613
- Gzmb: IEP PMID:20018616
- Hmgb1: treatment, ISO PMID:19766246; ISO PMID:23874764; ISO PMID:30465396
- Hmgcr: IMP PMID:16922808
- Hmox1: ISO PMID:20850789 | treatment, ISO PMID:20360627
- Hnrnpc: IEP PMID:19029002
- Hspa12b: ISO from CTD PMID:38901789
- Hspa5: treatment, ISO PMID:30465396
- Icam1: ISO from CTD PMID:17973899 | treatment, ISO PMID:20569121; ISO PMID:31693211
- Ido1: treatment, IMP PMID:25278421
- Ifng: ISO PMID:21767135
- Il10: ISO PMID:23801594; ISO PMID:30412745 | treatment, ISO PMID:23902576
- Il12b: treatment, ISO PMID:31693211
- Il13: ISO PMID:15461830
- Il17a: ISO from CTD PMID:28600744 | treatment, ISO PMID:24548428; ISO PMID:32916233
- Il17c (interleukin 17C): treatment, ISO PMID:32916233
- Il17f: treatment, ISO PMID:24548428; ISO PMID:32916233
- Il18: treatment, ISO PMID:24223666
- Il1b: IEP PMID:20153312; ISO PMID:20663306; ISO PMID:21767135; 3 more | treatment, ISO PMID:22360954; ISO PMID:31693211; ISO PMID:9933740
- Il1rl1: IMP PMID:21352201; ISO from CTD PMID:21352201
- Il1rn: ISO PMID:15970097; ISO PMID:8613550
- Il2: ISO PMID:21767135
- Il22: IMP PMID:20498020
- Il4: treatment, ISO PMID:24681349
- Il4i1: ISO from CTD PMID:36537648
- Il6: ISO PMID:19995278; ISO from CTD PMID:32062619 | treatment, ISO PMID:22360954; ISO PMID:31693211
- Ins2: treatment, ISO PMID:16143347
- Irak3: IEP PMID:21577093
- Irak4 (interleukin-1 receptor-associated kinase 4): treatment, IEP PMID:28363843; IMP PMID:36076574
- Itgam: treatment, ISO PMID:1347308; ISO PMID:16096539
- Itgb2: ISO PMID:1374449
- Jak3: IMP PMID:22359619
- Kdr: ISO PMID:21528367
- Lpcat1: treatment, IDA PMID:25319916
- Ltb4r2: severity, IMP PMID:27703200
- Ly96: treatment, ISO PMID:23428646; ISO PMID:27118147; ISO PMID:31693211
- Mfn1 (mitofusin 1): ISO PMID:25560372
- Mfn2 (mitofusin 2): ISO PMID:25560372
- Mill1 (MHC I like leukocyte 1): treatment, ISO PMID:22360954
- Mir155: IEP PMID:27371731; IMP PMID:27371731 | treatment, IEP PMID:28125526; IEP PMID:31949845; IMP PMID:30220274
- Mir21a: ISO PMID:30542412
- Mir223: severity, IMP PMID:28931657 | treatment, ISO PMID:32226458
- Mir330: ISO PMID:24806323
- Mir483: ISO from CTD PMID:32062619
- Mir96: ISO PMID:24806323
- Mir99b: ISO from CTD PMID:33109608
- Mmp2: ISO PMID:23040778
- Mmp7: ISO PMID:21567117
- Mmp9: ISO PMID:23040778
- Mpo: IEP PMID:22092133
- mt-Co2: treatment, ISO PMID:31693211
- Mt1: EXP from CTD PMID:16166738
- Mt2: EXP from CTD PMID:16166738
- Myd88 (myeloid differentiation primary response gene 88): ISO from CTD PMID:38735591
- Mylk: ISO PMID:16399953; ISO from CTD PMID:19374788
- Neat1 (nuclear paraspeckle assembly transcript 1 (non-protein coding)): ISO from CTD PMID:34687491
- Nfe2l2: ISO from CTD PMID:24812154
- Ngf: IMP PMID:17673270
- Nlrp3 (NLR family, pyrin domain containing 3): ISO from CTD PMID:33012731
- Nod2: treatment, ISO PMID:22575870
- Nos2: IEP PMID:12972406; IEP PMID:22844117; IEP PMID:25870319; 2 more | treatment, ISO PMID:31693211; ISO PMID:9933740
- Nppa: ISO PMID:23422200
- Nqo1: treatment, ISO PMID:24669282; ISO PMID:28065220
- Opa1: ISO PMID:25560372
- P2ry12: ISO PMID:21841533
- Pak1: ISO PMID:23546543
- Parp1 (poly (ADP-ribose) polymerase family, member 1): IMP PMID:16127429
- Pawr: ISO PMID:17136598
- Pecam1: ISO PMID:22592748
- Pfkfb3: IEP PMID:31167111
- Pgf: ISO from CTD PMID:39233289
- Pik3cg: IMP PMID:11714830; IMP PMID:22198681
- Pla2g2a: severity, ISO PMID:19235614
- Plau (plasminogen activator, urokinase): ISO PMID:21473829 | treatment, ISO PMID:23324284
- Pparg (peroxisome proliferator activated receptor gamma): ISO PMID:16083301; ISO from CTD PMID:21153920
- Prdm1: ISO from CTD PMID:33109608
- Prkaa1: IMP PMID:21595935
- Proc: treatment, ISO PMID:16553944; ISO PMID:18367148
- Procr: treatment, ISO PMID:20095324
- Ptgdr2: ameliorates, IMP PMID:30951719
- Ptgs2: IMP PMID:20926798; ISO PMID:19567182
- Scgb1a1: IMP PMID:16226776; ISO PMID:18420837
- Scnn1a (sodium channel, nonvoltage-gated 1 alpha): ISO PMID:19150416; ISO PMID:23061076 | treatment, ISO PMID:24938646
- Scnn1b: ISO PMID:19150416 | treatment, ISO PMID:23061076
- Scnn1g: ISO PMID:19150416 | treatment, ISO PMID:23061076
- Sele (selectin, endothelial cell): treatment, ISO PMID:22360954; ISO PMID:22455798
- Selp (selectin, platelet): treatment, ISO PMID:22360954; ISO PMID:22455798
- Serpinc1: treatment, ISO PMID:17940748
- Serpine1: ISO PMID:10745022 | treatment, ISO PMID:18182560; ISO PMID:25934465
- Serping1: treatment, ISO PMID:11685347
- Sftpa1: ISO PMID:8569184
- Sftpb: treatment, ISO PMID:22295533
- Sftpd (surfactant associated protein D): ISO from CTD PMID:30060251
- Sirt2: ISO from CTD PMID:32063085
- Slpi: severity, ISO PMID:10092827 | treatment, ISO PMID:25466948
- Tac1: IMP PMID:19797759
- Tacr1: IMP PMID:18523300
- Tff1: ISO from CTD PMID:19880587
- Tff2: ISO from CTD PMID:19880587
- Tgfb1: ISO from CTD PMID:16100012 | treatment, IMP PMID:25278421
- Thbd: IDA PMID:19342415; ISO PMID:19536047 | treatment, ISO PMID:20095324
- Timp2: severity, ISO PMID:10092827
- Tlr2: treatment, ISO PMID:22982561; ISO PMID:23428646; ISO PMID:25224460; 3 more
- Tlr4: ISO PMID:19567182 | treatment, ISO PMID:22982561; ISO PMID:23428646; ISO PMID:27118147; 3 more
- Tnf: ISO PMID:19106808; ISO PMID:21767135; ISO PMID:30412745; 1 more | treatment, ISO PMID:11129814; ISO PMID:31693211
- Tnfaip6 (tumor necrosis factor alpha induced protein 6): ISO from CTD PMID:26313688
- Tns1 (tensin 1): IEP PMID:22447970
- Trem1: ameliorates, ISO PMID:26832696 | exacerbates, ISO PMID:26832696
- Trpa1: treatment, IEP PMID:32388008
- Trpv1: treatment, IEP PMID:32388008
- Tslp: treatment, IEP PMID:26617780
- Txn1: ISO from CTD PMID:16298680
- Usp18: ISO from CTD PMID:33930521
- Vcam1: treatment, ISO PMID:22360954; ISO PMID:22455798; ISO PMID:31693211
- Vegfa: ISO PMID:21528367; ISO from CTD PMID:39233289
- Vip: ISO PMID:20441697; ISO from CTD PMID:8643465
- Xdh: treatment, ISO PMID:9655743
- Zc3h12a: severity, IMP PMID:23422584

Shown not to apply (2):
- Il10 : no association, ISO PMID:30412745
- Tnf : no association, ISO PMID:30412745

Disease: Acute Lung Injury
A condition of lung damage that is characterized by bilateral pulmonary infiltrates (PULMONARY EDEMA) rich in NEUTROPHILS, and in the absence of clinical HEART FAILURE. This can represent a spectrum of pulmonary lesions, endothelial and epithelial, due to numerous factors (physical, chemical, or biological).
Identifier: DOID:9004610
Synonyms: Acute Lung Injuries
Parent terms: is a Lung Injury
